PTDSS1 (Homo sapiens): relations recorded in curated interaction databases

PTDSS1 interacts with ACADVL (BioGRID) [PMID 33961781]; ACOX1 (BioGRID) [PMID 33961781]; ACP3 (BioGRID) [PMID 33961781]; AGR2 (BioGRID) [PMID 33961781]; ALB (BioGRID) [PMID 33961781]; ALDH1A1 (BioGRID) [PMID 33961781]; ALDH1A3 (BioGRID) [PMID 33961781]; ALOX15B (BioGRID) [PMID 33961781]; ANXA1 (BioGRID) [PMID 33961781]; ANXA8 (BioGRID) [PMID 33961781]; APOD (BioGRID) [PMID 33961781]; ARG1 (BioGRID) [PMID 33961781]; ASAH1 (BioGRID) [PMID 33961781]; ATG9B (BioGRID) [PMID 33961781]; B3GAT1 (BioGRID) [PMID 34079125]; BRD7 (BioGRID) [PMID 30940648]; C3 (BioGRID) [PMID 33961781]; C5AR1 (BioGRID) [PMID 33961781]; CA9 (BioGRID) [PMID 28692057]; CALHM4 (BioGRID) [PMID 33961781]; CALML3 (BioGRID) [PMID 33961781]; CALML5 (BioGRID) [PMID 33961781]; CAPN12 (BioGRID) [PMID 33961781]; CAPNS2 (BioGRID) [PMID 33961781]; CASP14 (BioGRID) [PMID 33961781].
PTDSS1 interacts with CCNF (BioGRID) [PMID 36114006]; CD207 (BioGRID) [PMID 33961781]; CDC42 (BioGRID) [PMID 31871319]; CKAP4 (BioGRID) [PMID 34079125]; CLPP (BioGRID) [PMID 32628020]; CLUAP1 (BioGRID) [PMID 29615496]; CPA4 (BioGRID) [PMID 33961781]; CRAT (BioGRID) [PMID 33961781]; CREB3 (IntAct/BioGRID) [PMID 21516116, 31515488]; CREG1 (BioGRID) [PMID 33961781]; CRYAB (BioGRID) [PMID 33961781]; CRYBG1 (BioGRID) [PMID 33961781]; CST6 (BioGRID) [PMID 33961781]; CTBS (BioGRID) [PMID 33961781]; CTSB (BioGRID) [PMID 33961781]; CTSH (BioGRID) [PMID 33961781]; CTSV (BioGRID) [PMID 33961781]; DDRGK1 (BioGRID) [PMID 32807901]; DHFR2 (BioGRID) [PMID 34079125]; DNAJC1 (BioGRID) [PMID 33957083]; DNAJC25 (BioGRID) [PMID 33957083]; DNASE1L2 (BioGRID) [PMID 33961781]; DOT1L (BioGRID) [PMID 35850772]; DPP7 (BioGRID) [PMID 33961781]; DSG4 (BioGRID) [PMID 33961781].
PTDSS1 interacts with DSP (BioGRID) [PMID 33961781]; DUSP14 (BioGRID) [PMID 33961781]; E2F1 (BIND) [PMID 12808131]; EFTUD2 (BioGRID) [PMID 28515276]; ELAVL1 (BioGRID) [PMID 19322201]; ELOVL5 (BioGRID) [PMID 34079125]; EPPK1 (BioGRID) [PMID 33961781]; ERBB2 (IntAct/BioGRID) [PMID 26496610]; ERMP1 (BioGRID) [PMID 33961781]; ESR1 (IntAct/BioGRID) [PMID 31527615]; ESR2 (BioGRID) [PMID 29509190]; EVPL (BioGRID) [PMID 33961781]; FCGBP (BioGRID) [PMID 33961781]; FLG (BioGRID) [PMID 33961781]; FLG2 (BioGRID) [PMID 33961781]; GDPD3 (BioGRID) [PMID 33961781]; GJD3 (BioGRID) [PMID 34079125]; GM2A (BioGRID) [PMID 33961781]; GPLD1 (BioGRID) [PMID 33961781]; GSDMA (BioGRID) [PMID 33961781]; GSN (BioGRID) [PMID 33961781]; H1-5 (BioGRID) [PMID 33961781]; H3-7 (BioGRID) [PMID 33961781]; H6PD (BioGRID) [PMID 33961781]; HEPHL1 (BioGRID) [PMID 33961781].
PTDSS1 interacts with HERC2 (BioGRID) [PMID 29511261]; HIF1AN (BioGRID) [PMID 26972000]; HMOX1 (BioGRID) [PMID 33961781]; HNRNPL (BioGRID) [PMID 28611215]; HPX (BioGRID) [PMID 33961781]; HSCB (IntAct/BioGRID) [PMID 28380382]; HSD17B11 (BioGRID) [PMID 34079125]; IGLL5 (BioGRID) [PMID 33961781]; IL1RN (BioGRID) [PMID 33961781]; IMPA2 (BioGRID) [PMID 33961781]; IVL (BioGRID) [PMID 33961781]; JUP (BioGRID) [PMID 33961781]; KLK10 (BioGRID) [PMID 33961781]; KLK7 (BioGRID) [PMID 33961781]; LAMP1 (BioGRID) [PMID 34079125]; LAMP2 (BioGRID) [PMID 34079125]; LAMP3 (BioGRID) [PMID 34079125]; LCN2 (BioGRID) [PMID 33961781]; LCP1 (BioGRID) [PMID 33961781]; LGALS3 (BioGRID) [PMID 33961781]; LGALS7 (BioGRID) [PMID 33961781]; LGALS7B (BioGRID) [PMID 33961781]; LPCAT3 (BioGRID) [PMID 33961781]; LRRC15 (BioGRID) [PMID 33961781]; LRRC31 (BioGRID) [PMID 33005030].
PTDSS1 interacts with LRRC59 (BioGRID) [PMID 34079125]; LYG2 (BioGRID) [PMID 33961781]; MACROH2A1 (BioGRID) [PMID 33961781]; MAP1LC3B (BioGRID) [PMID 33545068]; MARCKS (BioGRID) [PMID 34079125]; MAX (BIND) [PMID 12808131]; MEN1 (BioGRID) [PMID 35850772]; MYC (BIND) [PMID 12808131]; NCCRP1 (BioGRID) [PMID 33961781]; NCLN (BioGRID) [PMID 35271311]; NEU2 (BioGRID) [PMID 33961781]; NPC2 (BioGRID) [PMID 33961781]; NR2C2 (BioGRID) [PMID 30463901]; NTHL1 (BioGRID) [PMID 33961781]; ORM1 (BioGRID) [PMID 33961781]; PADI3 (BioGRID) [PMID 33961781]; PCYOX1 (BioGRID) [PMID 33961781]; PDLIM7 (BioGRID) [PMID 35271311]; PHB1 (BioGRID) [PMID 27025967]; PIM1 (IntAct/BioGRID) [PMID 32707033]; PKP1 (BioGRID) [PMID 33961781]; PKP3 (BioGRID) [PMID 33961781]; PLA2G4E (BioGRID) [PMID 33961781]; PLBD1 (BioGRID) [PMID 33961781]; PLCD1 (BioGRID) [PMID 33961781].
PTDSS1 interacts with PLEC (BioGRID) [PMID 33961781]; PLK4 (IntAct/BioGRID) [PMID 26496610]; POF1B (BioGRID) [PMID 33961781]; POMK (IntAct/BioGRID) [PMID 32707033]; PPL (BioGRID) [PMID 33961781]; PPP2R5A (BioGRID) [PMID 33961781]; PPP2R5B (BioGRID) [PMID 33961781]; PREP (BioGRID) [PMID 33961781]; PRKN (BioGRID) [PMID 35256949]; PSAPL1 (BioGRID) [PMID 33961781]; PSMB8 (BioGRID) [PMID 33961781]; PSMD10 (BioGRID) [PMID 33961781]; PTEN (BioGRID) [PMID 31685992]; PTPN6 (IntAct/BioGRID) [PMID 31980649]; PXMP2 (BioGRID) [PMID 34079125]; QDPR (BioGRID) [PMID 33961781]; RAC1 (BioGRID) [PMID 31871319]; RAC2 (BioGRID) [PMID 31871319]; RBM47 (BioGRID) [PMID 29395067]; RECQL4 (BioGRID) [PMID 29229926]; RHOA (BioGRID) [PMID 31871319]; RHOC (BioGRID) [PMID 31871319]; RHOD (BioGRID) [PMID 31871319]; RHOF (BioGRID) [PMID 31871319]; RHOG (BioGRID) [PMID 31871319].
PTDSS1 interacts with RHOH (BioGRID) [PMID 31871319]; RHOJ (BioGRID) [PMID 31871319]; RIGI (BioGRID) [PMID 32513696]; RNASE7 (BioGRID) [PMID 33961781]; RND2 (BioGRID) [PMID 31871319]; RNF2 (BioGRID) [PMID 24457600]; RNF4 (BioGRID) [PMID 29180619]; RNF43 (BioGRID) [PMID 35676246]; RPL31 (BioGRID) [PMID 34079125]; RPN1 (BioGRID) [PMID 34079125]; RPN2 (BioGRID) [PMID 34079125]; RRP1B (IntAct) [PMID 20926688]; S100A14 (BioGRID) [PMID 33961781]; S100A16 (BioGRID) [PMID 33961781]; S100A3 (BioGRID) [PMID 33961781]; S100A7 (BioGRID) [PMID 33961781]; S100A7A (BioGRID) [PMID 33961781]; S100A8 (BioGRID) [PMID 33961781]; S100P (BioGRID) [PMID 33961781]; SDR16C5 (BioGRID) [PMID 33961781]; SDR9C7 (BioGRID) [PMID 33961781]; SEC61B (BioGRID) [PMID 32788342, 34079125]; SEC62 (BioGRID) [PMID 34079125]; SEC63 (BioGRID) [PMID 33957083]; SERPINB3 (BioGRID) [PMID 33961781].
PTDSS1 interacts with SERPINB4 (BioGRID) [PMID 33961781]; SERPINB5 (BioGRID) [PMID 33961781]; SLC16A11 (IntAct) [PMID 28666119]; SLC6A8 (BioGRID) [PMID 35271311]; SRPK1 (IntAct/BioGRID) [PMID 32707033]; SRPK2 (IntAct/BioGRID) [PMID 32707033]; SSR1 (BioGRID) [PMID 34079125]; ST7 (BioGRID) [PMID 29395067]; STAU1 (BioGRID) [PMID 23125841]; STOM (IntAct/BioGRID) [PMID 27173435]; TAF1 (BIND) [PMID 12808131]; TCTN2 (IntAct/BioGRID) [PMID 26638075]; TCTN3 (IntAct/BioGRID) [PMID 26638075]; TF (BioGRID) [PMID 33961781]; TGM1 (BioGRID) [PMID 33961781]; TGM3 (BioGRID) [PMID 33961781]; TGOLN2 (BioGRID) [PMID 35696571]; TIPARP (BioGRID) [PMID 35439318]; TMEM41B (BioGRID) [PMID 30352685]; TRIM25 (BioGRID) [PMID 29117863]; TRIM29 (BioGRID) [PMID 33961781]; TRIM67 (BioGRID) [PMID 36215168]; TSHR (IntAct/BioGRID) [PMID 28298427]; TYMP (BioGRID) [PMID 33961781]; TYRO3 (IntAct/BioGRID) [PMID 35384245].
PTDSS1 interacts with UBE2O (BioGRID) [PMID 36273042]; UBR5 (BioGRID) [PMID 31365120]; UFL1 (BioGRID) [PMID 32807901]; VCP (BioGRID) [PMID 35271311]; VSIG8 (BioGRID) [PMID 33961781]; ZRANB1 (BioGRID) [PMID 35944360].